Transcription factor: ZNF679 (zinc finger protein 679)
Species: Homo sapiens
Database: ChEA3 tissue library, colon
Content: genes co-expressed with the factor in samples of this tissue

Co-expressed genes (300):
RP11-339A11.1, RP11-10F11.2, PRR13P7, AC004069.1, RP1-107N3.2, RP11-371E8.2, RP11-96J19.1, RPS4XP23, RP11-157L10.1, SLC25A5P9, DSTNP4, RPSAP32, RP11-61F5.1, RPL7AP38, EIF1P2, AC073135.2, RPS6P7, RP1-169I5.4, RP4-631H13.5, HIGD1AP14, RP11-407P15.2, CTC-559E9.9, H2AZP5, RP11-44N12.4, H2AC2P,
RP11-123J14.1, CTD-2302E22.1, EEF1GP7, RP5-1097F14.1, RP11-83M16.1, RBMXP1, TUBAP4, RP4-612C19.1, CYCSP4, RP11-188I24.1, RP11-444B24.2, CTD-3214H19.12, HMGN2P23, BDP1P, COX6CP16, RP13-383K5.4, CTAGE13P, TPT1P14, BUD31P2, AC013404.1, TPRKBP1, RP11-328J14.2, RPL7P22, CYCSP1, PPIAP21,
RP11-655B23.1, RP11-4M23.4, CTD-2315A10.1, HMGN2P32, RP11-114F3.2, AC007016.3, RP11-305L7.5, IGLV7-35, RPL31P50, LAMTOR5P1, CTC-209L16.1, AC069154.4, RPS20P24, KRT17P8, BRIX1P1, PSMA2P2, AC007386.3, HLA-T, NDUFB4P12, AC104978.1, CTD-2235C13.1, CTB-47B11.1, RP11-752P2.2, RPS7P6, RP4-785G19.2,
RPL18AP16, AC008427.2, ATF4P3, SDR16C6P, RP11-618I10.4, RPS27AP1, AC096775.2, CYCSP39, RPL31P61, RPL36P16, RP11-496H15.2, RP5-1107A17.2, HNRNPA1P45, TVP23CP2, GDI2P1, RP11-173A6.2, P2RY4, H2AZP3, TRBV5-5, SELENOWP1, HMGN2P24, RP11-71H17.1, CTAGE1, SDHDP2, CTD-2267D19.4,
RP11-126F18.2, RPS15AP5, RP11-690D19.1, KRTAP4-1, SEC13P1, SLC7A10, RPL6P25, RP11-85G20.1, TRAV13-1, FAM86B2, RP1-228P16.7, RPS15AP17, HMGN2P31, PRSS3P1, RPL23AP85, RPL23AP22, HNRNPA1P74, RP11-118D22.3, HNRNPA1P57, RPS27P20, DSTNP5, RP11-416L21.2, RP4-570O12.2, RPL29P22, GAPDHP24,
AC104076.2, RPS4XP20, AC013429.4, AP000721.4, RPL23AP16, RPL7P17, RPL5P35, AC107983.4, RP11-545M17.3, RPL30P14, NDUFB10P1, HNRNPA1P20, RP11-63P12.2, RP11-7G12.1, RPL34P1, SNRPCP4, CD24P4, RP11-480N24.4, TECRP2, RP11-766H1.1, RP11-545M17.2, RPL23AP49, RPL35AP31, RP11-114F3.5, NDUFB4P2,
RP11-165N19.2, RPL7P54, RPL23AP28, RP11-6C10.1, PPIHP1, RP11-546B8.1, RP13-926M18.1, CTD-2515H24.1, RPL23AP24, BCAS2P2, CTD-3131K8.1, RPLP2P1, RP11-291L19.1, VDAC3P1, DPP3P2, RP11-621K7.1, RPL23AP17, RP11-433O3.1, RPS27P15, PPIAP19, RP11-57C13.5, RP11-190G13.4, RP1-273G13.2, IFITM9P, GPR21,
UQCRC2P1, RTN3P1, RPS3P7, GSTP1P1, PRDX3P2, RP11-137N23.1, RP11-159H22.1, PRDX1P1, RPS15AP40, TRBV5-4, PKD2L1, IGHV3OR16-11, RP11-24H1.1, PHB1P3, RPL17P2, RPS8P10, H2AZP1, RP11-347C18.1, PPIAL4F, RP11-613F7.1, ATP5MC1P5, NME2P1, TIMM17BP1, RP11-216N21.2, DYNLL1P1,
GS1-21A4.2, DBF4P1, RPL7P7, AC079922.2, RPL23AP35, RP11-477G18.1, RP11-775J23.2, GABRR1, SNRPD2P1, RPL7P57, MYL6P1, OSTCP4, RP11-403P14.1, PRELID3BP7, RPL36AP21, RP11-494K3.2, GAPDHP33, RPL23AP46, ATP5MFP6, AC021016.7, RP11-30K9.7, AC005017.2, RP1-182O16.2, RPL36AP51, AC005019.2,
RP5-1147A1.1, RPL21P119, PPIAP1, RP11-193H5.7, AC243756.1, RP11-79E3.1, AC010522.1, RPL5P27, UBA52P7, RPS18P1, IGHV5-78, RPL21P8, TMIGD3, RP11-533F5.2, AC092641.2, PEBP1P2, RP4-799P18.5, OSTCP2, LRIT2, PPIAP2, RPL17P33, HNRNPA1P46, ASS1P6, ACTN3, COX6CP10,
FTLP5, RPL21P28, THRAP3P1, GAPDHP74, SLC25A6P2, GAPDHP29, SNRPEP2, RP11-466F5.4, RP11-341G5.2, RP1-22N22.1, RPL21P116, CTC-505O3.1, AL590762.6, GAPDHP37, RPS26P54, RPL23AP71, RPL37P2, RP11-288G3.4, RPL23AP37, RP11-438L7.3, RP11-311D14.1, RP3-469D22.1, RPL32P9, LDHBP2, RPL21P6,
RPL9P18, CTD-2501B8.5, RP11-382M14.1, AC013262.1, RPL23AP78, RPL12P8, RPL23AP44, AP000354.2, RPL9P28, NAP1L1P3, RP11-713C19.2, EIF4EP2, AC087650.1, RP11-307E17.11, RPLP0P7, AC008280.1, FTH1P1, RP11-333E13.2, CYCSP45, RP4-803A2.1, RP11-440K22.1, EIF4A1P5, RPS15AP12, RP11-254A17.1, HNRNPA1P19
